Triatoma infestans: curated Gene Ontology annotations
Source: UniProt-GOA
Evidence codes: EXP inferred from experiment; IDA direct assay; IPI physical interaction

extracellular region (cellular component, GO:0005576)
- Q18NS7 (Triplatin): located in, EXP PMID:16759235
- Q18NS6 (Platelet inhibitor triplatin-2): located in, EXP PMID:16759235
- Q8T0Z3 (Trialysin): located in, EXP PMID:11751887

cytolysis in another organism (biological process, GO:0051715)
- Q8T0Z3: involved in, IDA in interaction with taxon 562 PMID:11751887; involved in, IDA in interaction with taxon 353153 PMID:11751887

defense response to bacterium (biological process, GO:0042742)
- Q8T0Z3: involved in, IDA in interaction with taxon 562 PMID:11751887

hematophagy (biological process, GO:0140106)
- A7BJ45 (Triafestin-1): involved in, IDA PMID:17645545
- A7BJ46 (Triafestin-2): involved in, IDA PMID:17645545
- A6YPK1 (Salivary antigen-5): involved in, IDA PMID:23564450

hemolysis in another organism (biological process, GO:0044179)
- Q8T0Z3: involved in, IDA in interaction with taxon 9606 PMID:11751887

pore formation in membrane of another organism (biological process, GO:0035915)
- Q8T0Z3: involved in, IDA PMID:11751887

venom-mediated suppression of blood coagulation, intrinsic pathway (biological process, GO:0140184)
- A7BJ45: involved in, IDA PMID:17645545
- A7BJ46: involved in, IDA PMID:17645545

venom-mediated suppression of platelet aggregation (biological process, GO:0044477)
- A6YPK1: involved in, IDA PMID:23564450

protein binding (molecular function, GO:0005515)
- A7BJ45: enables, IPI with UniProtKB:P00748 PMID:17645545; enables, IPI with UniProtKB:P01042 PMID:17645545
- A7BJ46: enables, IPI with UniProtKB:P00748 PMID:17645545; enables, IPI with UniProtKB:P01042 PMID:17645545
